Organism: Homo sapiens
Source: miEAA, GO Annotations indirect mature

microRNAs (55):
hsa-let-7f-5p, hsa-miR-10a-5p, hsa-miR-10b-5p, hsa-miR-1228-3p, hsa-miR-124-3p, hsa-miR-1273h-5p, hsa-miR-146b-5p, hsa-miR-149-3p, hsa-miR-1827, hsa-miR-1910-3p, hsa-miR-2114-3p, hsa-miR-2467-3p, hsa-miR-26b-5p, hsa-miR-30b-3p, hsa-miR-3192-5p, hsa-miR-335-5p, hsa-miR-339-5p, hsa-miR-34b-3p, hsa-miR-3612, hsa-miR-3614-5p, hsa-miR-3689a-3p, hsa-miR-3689b-3p, hsa-miR-3689c, hsa-miR-377-5p, hsa-miR-381-3p,
hsa-miR-4257, hsa-miR-4421, hsa-miR-4537, hsa-miR-455-3p, hsa-miR-4684-5p, hsa-miR-4715-5p, hsa-miR-4728-5p, hsa-miR-548c-3p, hsa-miR-5699-3p, hsa-miR-593-3p, hsa-miR-6086, hsa-miR-647, hsa-miR-6499-3p, hsa-miR-650, hsa-miR-6500-3p, hsa-miR-6511a-5p, hsa-miR-6516-5p, hsa-miR-661, hsa-miR-6732-3p, hsa-miR-6779-5p, hsa-miR-6780a-5p, hsa-miR-6785-5p, hsa-miR-6799-5p, hsa-miR-6807-5p, hsa-miR-6818-3p,
hsa-miR-6823-3p, hsa-miR-6842-3p, hsa-miR-6883-5p, hsa-miR-6895-3p, hsa-miR-7106-5p

microRNA set: iodide transmembrane transporter activity (GO:0015111)
